Organism: Rattus norvegicus
Source: miEAA, GO Annotations indirect mature

microRNAs (2):
rno-miR-133a-3p, rno-miR-133b-3p

microRNA set: glucose uniporter activity (GO:0015304)
